microRNA set: mir-1257
Species: Homo sapiens
Database: miEAA, miRBase Family precursor

microRNAs (1):
- hsa-mir-1257
